HSPBP1
Homo sapiens, Enrichr library BioPlex 2017

Set type: proteins that physically interact with the named protein or belong to its complex
Resource: http://bioplex.hms.harvard.edu/

Genes (38):
SF3A3, GMNN, ARMC1, ELF1, DPH2, QRICH1, ESS2, CCDC117, ZNF503, RUFY1, HSPA8, QSER1, GAK, FOXC1, TACC3, DNAJC13, CLTCL1, ILRUN, UBAP2, TAB1, ZNF703, METTL21A, NT5C2, ARFIP1, HSF1,
MAP3K7, HSPA2, HSPA6, FLYWCH2, HGS, ABL2, CFAP298, EDRF1, NEDD1, HMCES, ELF2, SF1, HSF2
